tRNA acetylation
Canis lupus familiaris, Gene Ontology annotations

The modification of tRNA structure by addition of an acetyl group to tRNA. An acetyl group is CH3CO-, derived from acetic [ethanoic] acid.

Identifier: GO:0051391
Parent terms: is a tRNA modification; is a RNA acetylation
Aspect: biological process
Evidence codes: IBA biological aspect of ancestor; IEA electronic annotation

Genes annotated directly (1):
- NAT10 (N-acetyltransferase 10): involved in, IBA; IEA
